thyroid dyshormonogenesis 2A
Drosophila melanogaster, Alliance of Genome Resources disease annotations

A familial thyroid dyshormonogenesis that has material basis in homozygous or compound heterozygous mutation in TPO on chromosome 2p25.3.

Identifier: DOID:0112186
Synonyms: congenital hypothyroidism due to dyshormonogenesis 2A; deficiency of iodide peroxidase; genetic defect in thyroid hormonogenesis 2A; iodide peroxidase deficiency; TDH2A; thyroid peroxidase deficiency
Parent terms: is a autosomal recessive disease; is a familial thyroid dyshormonogenesis
Evidence codes: IEA electronic annotation

Associated genes (1):
- cd (cardinal): implicated via orthology, IEA based on TPO (Hsa)
